Organism: Homo sapiens
Source: Enrichr library PFOCR Pathways 2023
Set type: genes read from a pathway figure of a published paper
Resource: https://pfocr.wikipathways.org/

Genes (16):
ABCB4, BLNK, CD2, CD28, CD72, CR2, FAIM, FCRLA, H2-OB, HLA-DOB, ITK, RASGRP3, RNF144A, RORA, STAP1, STRBP

Gene set: PMC3985673 F5
Study: PMC3985673
